Organism: Homo sapiens
Source: Alliance of Genome Resources disease annotations
Evidence codes: IAGP association of genotype and phenotype

Associated genes (1):
- LHCGR (luteinizing hormone/choriogonadotropin receptor): implicated, IAGP

Disease: Leydig cell hypoplasia
A pseudohermaphroditism that has material basis in homozygous or compound heterozygous mutation in the LHCGR gene on chromosome 2p16.3.
Identifier: DOID:0112259
Synonyms: 46,XY Disorder of Sex Development Due To LH Defects; 46,XY disorder of sex development due to LH resistance or LHB deficiency; 46,XY disorder of sex development due to luteinizing hormone resistance or luteinizing hormone beta subunit deficiency; 46,XY DSD due to LH resistance or LHB deficiency; 46,XY DSD due to luteinizing hormone resistance or luteinizing hormone beta subunit deficiency; Leydig Cell Agenesis
Parent terms: is a autosomal recessive disease; is a pseudohermaphroditism; is a 46, XY Disorders of Sex Development
